# Calycosin CTD 00003727

Organism: Homo sapiens
Source: Enrichr library DSigDB
Set type: genes related to a drug: targets, kinase assay hits, perturbation signatures and literature links
Resource: http://tanlab.ucdenver.edu/DSigDB/DSigDBv1.0/

Genes (39):
- NME1 (NME/NM23 nucleoside diphosphate kinase 1)
- TAGLN2 (transgelin 2)
- POLB (DNA polymerase beta)
- CDKN1A (cyclin dependent kinase inhibitor 1A)
- LASP1 (LIM and SH3 protein 1)
- UBE3A (ubiquitin protein ligase E3A)
- NR0B1 (nuclear receptor subfamily 0 group B member 1)
- HIF1A (hypoxia inducible factor 1 subunit alpha)
- RAD9A (RAD9 checkpoint clamp component A)
- CDK7 (cyclin dependent kinase 7)
- MAPK3 (mitogen-activated protein kinase 3)
- KRT1 (keratin 1)
- MAPK1 (mitogen-activated protein kinase 1)
- ERP29 (endoplasmic reticulum protein 29)
- BLVRB (biliverdin reductase B)
- SKP2 (S-phase kinase associated protein 2)
- CCNB1 (cyclin B1)
- STIP1 (stress induced phosphoprotein 1)
- EPO (erythropoietin)
- MCM5 (minichromosome maintenance complex component 5)
- BRCA1 (BRCA1 DNA repair associated)
- CCNG1 (cyclin G1)
- PRDX1 (peroxiredoxin 1)
- NR5A1 (nuclear receptor subfamily 5 group A member 1)
- SMARCA2 (SWI/SNF related BAF chromatin remodeling complex subunit ATPase 2)
- RBX1 (ring-box 1)
- PGAM1 (phosphoglycerate mutase 1)
- ATAD5 (ATPase family AAA domain containing 5)
- CDKN1C (cyclin dependent kinase inhibitor 1C)
- PNPO (pyridoxamine 5'-phosphate oxidase)
- CDKN2D (cyclin dependent kinase inhibitor 2D)
- CCND3 (cyclin D3)
- ABHD14B (abhydrolase domain containing 14B)
- GFER (growth factor, augmenter of liver regeneration)
- HMGB1 (high mobility group box 1)
- PRDX2 (peroxiredoxin 2)
- PEBP1 (phosphatidylethanolamine binding protein 1)
- MCM6 (minichromosome maintenance complex component 6)
- SKP1 (S-phase kinase associated protein 1)
